Disease: peroxisome biogenesis disorder 1A
Species: Xenopus laevis
Database: Alliance of Genome Resources disease annotations
Description: A Zellweger syndrome that has material basis in homozygous or compound heterozygous mutation in the PEX1 gene on chromosome 7q21.
Identifier: DOID:0080476
Synonyms: PBD1A; peroxisome biogenesis disorder 1A (Zellweger)
Parent terms: is a Zellweger syndrome
Evidence codes: IEA electronic annotation

Associated genes (2):
- pex1.L (peroxisomal biogenesis factor 1 L homeolog): implicated via orthology, IEA based on PEX1 (Hsa)
- pex1.S (peroxisomal biogenesis factor 1 S homeolog): implicated via orthology, IEA based on PEX1 (Hsa)
